Phenotype: Hypoplasia of the vagina
Species: Homo sapiens
Database: Human Phenotype Ontology gene annotations
Description: Developmental hypoplasia of the vagina.
Identifier: HP:0008726
Synonyms: Hypoplastic vagina; Rudimentary vagina; Underdeveloped vagina
Parent terms: is a Aplasia/Hypoplasia of the vagina

Genes with this phenotype in their diseases (16):
- VAMP7 (vesicle associated membrane protein 7): 46,XY partial gonadal dysgenesis (ORPHA:251510, very frequent)
- CYP17A1 (cytochrome P450 family 17 subfamily A member 1): 46,XY difference of sex development due to isolated 17,20-lyase deficiency (ORPHA:90796, frequent)
- NR0B1 (nuclear receptor subfamily 0 group B member 1): 46,XY partial gonadal dysgenesis (ORPHA:251510, very frequent)
- CYB5A (cytochrome b5 type A): 46,XY difference of sex development due to isolated 17,20-lyase deficiency (ORPHA:90796, frequent)
- WWOX (WW domain containing oxidoreductase): 46,XY partial gonadal dysgenesis (ORPHA:251510, very frequent)
- GATA4 (GATA binding protein 4): 46,XY partial gonadal dysgenesis (ORPHA:251510, very frequent)
- DHX37 (DEAH-box helicase 37): 46,XY partial gonadal dysgenesis (ORPHA:251510, very frequent)
- MAP3K1 (mitogen-activated protein kinase kinase kinase 1): 46,XY partial gonadal dysgenesis (ORPHA:251510, very frequent)
- NR5A1 (nuclear receptor subfamily 5 group A member 1): 46,XY partial gonadal dysgenesis (ORPHA:251510, very frequent)
- CYP11B1 (cytochrome P450 family 11 subfamily B member 1): congenital adrenal hyperplasia due to 11-beta-hydroxylase deficiency (OMIM:202010)
- IRF6 (interferon regulatory factor 6): autosomal dominant popliteal pterygium syndrome (OMIM:119500)
- B3GLCT (beta 3-glucosyltransferase): Peters plus syndrome (OMIM:261540)
- SOX9 (SRY-box transcription factor 9): 46,XX sex reversal 2 (OMIM:278850); 46,XY partial gonadal dysgenesis (ORPHA:251510, very frequent)
- SRY (sex determining region Y): 46,XY partial gonadal dysgenesis (ORPHA:251510, very frequent)
- WT1 (WT1 transcription factor): 46,XY partial gonadal dysgenesis (ORPHA:251510, very frequent)
- ZFPM2 (zinc finger protein, FOG family member 2): 46,XY partial gonadal dysgenesis (ORPHA:251510, very frequent)
